# Phytanic Acid Peroxisomal Oxidation

Organism: Rattus norvegicus
Source: PathWhiz, Enrichment Map gene sets
Note: members projected from human orthologs

Genes (6):
Slc27a2, Aldh3a2, Abcd1, Hacl1, Abcd2, Phyh

Identifier: PW000041
